Organism: Homo sapiens
Source: Enrichr library BioPlex 2017
Set type: proteins that physically interact with the named protein or belong to its complex
Resource: http://bioplex.hms.harvard.edu/

Genes (12):
RCCD1 TGM4 LRRC8E CHI3L1 ALOX5 RAPGEF5 AARSD1 BLVRA SEC23IP EMILIN1 HSP90AA5P C2orf68

Gene list: DDHD2
